GO term: N-glycan processing
Species: Schizosaccharomyces pombe
Database: Gene Ontology annotations
Description: The conversion of N-linked glycan (N = nitrogen) structures from the initially transferred oligosaccharide to a mature form, by the actions of glycosidases and glycosyltransferases. The early processing steps are conserved and play roles in glycoprotein folding and trafficking.
Identifier: GO:0006491
Synonyms: N-linked glycoprotein maturation
Parent terms: is a glycoprotein biosynthetic process; part of protein N-linked glycosylation
Aspect: biological process
Evidence codes: EXP inferred from experiment; IBA biological aspect of ancestor; IDA direct assay; IMP mutant phenotype

Genes annotated directly (3):
- gpt1 (UDP-glucose--glycoprotein glucosyltransferase Gpt1): involved in, EXP PMID:27587357; IDA PMID:7982990; IMP PMID:8631292
- gbs1 (glucosidase II beta subunit Gbs1): involved in, IDA PMID:19605557; IBA
- gls2 (glucan 1,3-alpha-glucosidase Gls2): involved in, IDA PMID:19605557; IBA
